GO term: histone butyryltransferase activity
Species: Sus scrofa
Database: Gene Ontology annotations
Description: Catalysis of the reaction: butyryl-CoA + histone = CoA + butyryl-histone.
Identifier: GO:0140069
Parent terms: is a peptide butyryltransferase activity; is a histone modifying activity
Aspect: molecular function
Evidence codes: IEA electronic annotation

Genes annotated directly (1):
- EP300 (E1A binding protein p300): enables, IEA
